Disease: Congenital hypoplasia of adrenal gland
Species: Homo sapiens
Database: DisGeNET, all sources
UMLS: C0220766
Class: Congenital Abnormality

Score 0.3 or more (1):
- NR0B1 (nuclear receptor subfamily 0 group B member 1)

Score 0.1 to 0.3 (2):
ATP1A3, GK

Score below 0.1, mostly text-mined (42):
- IFNL3 (interferon lambda 3)
- NR5A1 (nuclear receptor subfamily 5 group A member 1)
- DMD (dystrophin)
- GPT (glutamic--pyruvic transaminase)
- ANOS1 (anosmin 1)
- SLC2A1 (solute carrier family 2 member 1)
- ATP1A2 (ATPase Na+/K+ transporting subunit alpha 2)
- CACNA1A (calcium voltage-gated channel subunit alpha1 A)
- ESRRB (estrogen related receptor beta)
- IFNG (interferon gamma)
- SERPINA4 (serpin family A member 4)
- POMC (proopiomelanocortin)
- ALDH3A2 (aldehyde dehydrogenase 3 family member A2)
- AKR1B1 (aldo-keto reductase family 1 member B)
- AMH (anti-Mullerian hormone)
- CD63 (CD63 molecule)
- CHAT (choline O-acetyltransferase)
- CTSB (cathepsin B)
- CYP11A1 (cytochrome P450 family 11 subfamily A member 1)
- CYP11B1 (cytochrome P450 family 11 subfamily B member 1)
- CBLIF (cobalamin binding intrinsic factor)
- HTC2 (hypertrichosis 2 (generalized, congenital))
- ICAM1 (intercellular adhesion molecule 1)
- IL1RAP (interleukin 1 receptor accessory protein)
- CXCL10 (C-X-C motif chemokine ligand 10)
- LEP (leptin)
- MAGEB1 (MAGE family member B1)
- MC2R (melanocortin 2 receptor)
- MPZ (myelin protein zero)
- NHS (NHS actin remodeling regulator)
- OTC (ornithine transcarbamylase)
- PCSK1 (proprotein convertase subtilisin/kexin type 1)
- PMP22 (peripheral myelin protein 22)
- PROP1 (PROP paired-like homeobox 1)
- SLC1A3 (solute carrier family 1 member 3)
- STAR (steroidogenic acute regulatory protein)
- NR2F2 (nuclear receptor subfamily 2 group F member 2)
- NR0B2 (nuclear receptor subfamily 0 group B member 2)
- SOCS3 (suppressor of cytokine signaling 3)
- IL1RAPL1 (interleukin 1 receptor accessory protein like 1)
- USP18 (ubiquitin specific peptidase 18)
- ACD (ACD shelterin complex subunit and telomerase recruitment factor)
